Organism: Dictyostelium discoideum
Source: Gene Ontology annotations
Aspect: cellular component
Evidence codes: IBA biological aspect of ancestor; IEA electronic annotation

Genes annotated directly: is active in, IBA (8):
DDB_G0268452, DDB_G0269942, DDB_G0275331, DDB_G0275765, DDB_G0285365, vti1A, vti1B, wimA

Genes annotated directly: located in, IEA (4):
sec24 sec31 sec13 sec23

Further genes annotated to more specific terms (7):
- cpras1 (Ras GTPase domain-containing protein)
- DDB_G0292396 (hypothetical protein)
- DDB_G0282209 (type A von Willebrand factor domain-containing protein)
- sec24l (hypothetical protein)
- sarA (ARF/SAR superfamily protein)
- sarB (ARF/SAR superfamily protein)
- DDB_G0271044 (hypothetical protein)

GO term: ER to Golgi transport vesicle membrane
The lipid bilayer surrounding a vesicle transporting substances from the endoplasmic reticulum to the Golgi.
Identifier: GO:0012507
Synonyms: COPII coated vesicle membrane; endoplasmic reticulum to Golgi transport vesicle membrane; endoplasmic reticulum-Golgi transport vesicle membrane; ER to Golgi constitutive secretory pathway transport vesicle membrane; ER-Golgi transport vesicle membrane
Parent terms: is a transport vesicle membrane; is a coated vesicle membrane; part of COPII-coated ER to Golgi transport vesicle
Child terms with annotated genes: COPII vesicle coat (11)
